Epilepsy, Myoclonic, Infantile
Homo sapiens, DisGeNET, curated associations

UMLS: C0917800
Class: Disease or Syndrome

Associated genes (10):
- TBC1D24 (TBC1 domain family member 24): score 0.76; CTD, GENOMICS_ENGLAND, ORPHANET, UNIPROT; 3 papers
- PMP22 (peripheral myelin protein 22): score 0.30; CTD; 1 papers
- POMC (proopiomelanocortin): score 0.30; CTD; 1 papers
- SCN1A (sodium voltage-gated channel alpha subunit 1): score 0.30; CTD; 1 papers
- SCN9A (sodium voltage-gated channel alpha subunit 9): score 0.30; CTD; 0 papers
- STXBP1 (syntaxin binding protein 1): score 0.30; CTD; 1 papers
- RAPGEF2 (Rap guanine nucleotide exchange factor 2): score 0.30; CTD; 1 papers
- CPLX1 (complexin 1): score 0.30; ORPHANET; 1 papers
- TNRC6A (trinucleotide repeat containing adaptor 6A): score 0.30; CTD; 1 papers
- SAMD12 (sterile alpha motif domain containing 12): score 0.30; CTD; 1 papers
